Organism: Homo sapiens
Source: Probes & Drugs

Targets (5):
- ALDH1A1 (aldehyde dehydrogenase 1 family member A1): biochemical pActivity 4.45
- HKDC1 (hexokinase domain containing 1): biochemical pActivity 4.74
- IMPA1 (inositol monophosphatase 1): biochemical pActivity 7.5
- LMNA (lamin A/C): biochemical pActivity 5.0
- MAPK1 (mitogen-activated protein kinase 1): biochemical pActivity 4.7

Compound: WAY-306730
